positive regulation of metanephric glomerulus development
Homo sapiens, Gene Ontology annotations

Any process that increases the rate, frequency or extent of metanephric glomerulus development, the progression of the metanephric glomerulus over time from its initial formation until its mature state. The metanephric glomerulus is a capillary tuft surrounded by Bowman's capsule in nephrons of the vertebrate kidney, or metanephros.

Identifier: GO:0072300
Parent terms: is a positive regulation of metanephros development; is a regulation of metanephric glomerulus development; is a positive regulation of glomerulus development
Regulates: positively regulates metanephric glomerulus development
Aspect: biological process
Evidence codes: IEA electronic annotation; ISS sequence or structural similarity

Genes annotated directly (3):
- PAX2 (paired box 2): involved in, ISS
- AGTR2 (angiotensin II receptor type 2): involved in, IEA
- RET (ret proto-oncogene): involved in, IEA; ISS PMID:17047028
